HP_LIMITED_NECK_FLEXION
Homo sapiens, MSigDB 2026.2.Hs, Human Phenotype Ontology

Limited neck flexion. Reduced ability to lower the chin towards the chest by bending the neck. []

Exact source: HP:0005991

Members (5):
FHL1, HSPB8, MYH7, SELENON, TTN
